Organism: Homo sapiens
Source: MSigDB 2026.2.Hs, GO biological process

Members (312):
VEGFC, SLAMF8, ACKR4, CXCR6, CCL2, PLEC, CCL22, PPBP, PIP5K1A, AIF1, CCL26, LEF1, CXCL16, CMKLR1, C5, ITGA1, CTSG, CCL8, MIR149, RARRES2, CXCL2, IL34, CXCR2, TAFA4, TRPM4,
GSTP1, GPR183, NBL1, IL6R, CAMK1D, DEFB4A, VEGFD, CCL13, IL10, CCL25, PADI2, CCL27, GAB1, HSD3B7, C5AR2, CCL24, LGALS3, EDN1, NR4A1, RAC3, PIK3CA, ADAM17, CD74, PRKD2, DEFA1,
TGFB2, CCR3, TREM1, TNFSF18, CXCL14, MIR34A, KLRK1, CXCL9, CXCL1, SLC8B1, CCL5, F7, CHGA, VEGFB, TNFRSF11A, CCL18, S100A7, XCL1, ANO6, IL12A, VEGFA, ARHGEF16, MSTN, PIK3CG, CCL19,
CXCL10, APP, PF4, RPS19, MIF, CXCL5, PIKFYVE, CCL11, DEFB131A, DNM1L, TIRAP, ELMO3, CCRL2, FGF1, AZU1, CCR6, DEFB103A, JAML, DDT, PRKD1, DAPK2, CCL28, TRPM2, CCL21, FFAR2,
DPEP1, HBEGF, RIN3, PTK2, IL6, PERP, CXCL6, ZNF580, FGF4, CSF1, PRKCQ, C5AR1, WNK1, PLXNB3, F2RL1, CKLF, SPI1, SYK, DEFB130B, RHOG, PTPRO, OXSR1, IL23A, KIT, SRP54,
CCR9, CCL20, CH25H, EDNRB, SLC12A2, MMP2, MPP1, CCR1, LPAR1, PLEKHG5, C3, ELMO1, EDN3, CCL4, CD300H, CCR2, FLT1, GBF1, CXCR4, MET, GPR15LG, SAA1, MDK, JAM3, BSG,
ACKR3, HGF, PGF, ADGRE2, GAS6, ANXA1, ELMO2, MIR15A, CCL3L3, ALOX5, MSMP, GPR25, CXCR5, SWAP70, NINJ1, CCL17, THBS1, PPIB, CORO1B, CCL4L2, CCR5, PPIA, CXCR1, DEFB104A, IL17RC,
CXCL11, CORO1C, CCN3, DEFB110, RAC2, PDE4B, DEFB109B, XCL2, CCR4, TRPV4, MICOS10-NBL1, PRKCD, MAPK1, PDGFRB, BCAR1, EDN2, CCL3, ABCC1, PARVA, CSF1R, BST1, AGR2, SCG2, IL17RA, ARRB2,
AKIRIN1, ENG, PTN, PDGFD, CYP7B1, PIP5K1C, MTUS1, CD4, EPHB1, FPR2, TNFAIP6, MAPK3, NCKAP1L, DUSP1, CCL23, C1QBP, MYO1F, CCL1, PIK3CD, CCR10, DEFB133, CALCA, CREB3, DEFB114, MIR16-1,
PF4V1, KDR, CXCL3, CCR7, CCL15, DPP4, PTK2B, FGFR1, DEFB104B, CXCL13, EPHA2, NRP1, RAC1, HMGB1, SBDS, SMOC2, EGR3, CX3CR1, CCL7, SEMA5A, PDGFB, HRG, NEDD9, SLIT2, HOXB9,
FGF16, DEFB103B, CXCR3, CMTM1, STAP1, TMSB4X, DOCK4, PDGFRA, CXCL17, ITGB2, PLA2G1B, S100A9, IL16, S100A14, ACKR2, CCR8, FGF18, CXADR, ADAM10, S100A8, AGTR1, DEFB124, BIN2, LGALS9, MOSPD2,
MIR223, P2RX4, CCL16, LYN, WNT5A, THBS4, SERPINE1, MIR424, RIPOR2, HSPB1, KLRC4-KLRK1, ADAM8, STK39, CXCL12, CX3CL1, DEFB130A, S100A12, GPR35, GREM1, FGF2, NOTCH1, PLA2G7, LGMN, DEFA4, PLCB2,
DEFA1B, TNFSF11, GNA14, HMGB2, RAB13, C3AR1, CCL14, LYST, XCR1, CXCL8, MCU, CALR

Gene list: GOBP_CELL_CHEMOTAXIS
cell chemotaxis
Exact source: GO:0060326
